spondyloepiphyseal dysplasia Kimberley type
Rattus norvegicus, Alliance of Genome Resources disease annotations

A spondyloepiphyseal dysplasia that has material basis in heterozygous mutation in the ACAN gene on chromosome 15q26.1.

Identifier: DOID:0112282
Synonyms: SEDK
Parent terms: is a autosomal dominant disease; is a spondyloepiphyseal dysplasia
Evidence codes: IEA electronic annotation

Associated genes (1):
- Acan (aggrecan): implicated via orthology, IEA based on ACAN (Hsa)
